Organism: Rattus norvegicus
Source: Rat Genome Database disease ontology annotations
Evidence codes: ISO sequence orthology

Genes annotated directly (1):
- Chst11 (carbohydrate sulfotransferase 11): ISO from OMIM; ISO from ClinVar PMID:25741868

Disease: OSTEOCHONDRODYSPLASIA, BRACHYDACTYLY, AND OVERLAPPING MALFORMED DIGITS
This disease is characterized by bilateral symmetric skeletal defects that primarily affect the limbs. Affected individuals have mild short stature due to shortening of the lower leg bones, as well as hand and foot malformations, predominantly brachydactyly and overlapping digits. Other skeletal defects include scoliosis, dislocated patellae and fibulae, and pectus excavatum.
Identifier: DOID:9009343
Synonyms: CHST11-related disorder; OCBMD
Parent terms: is a brachydactyly; is a osteochondrodysplasia
